Organism: Danio rerio
Source: Alliance of Genome Resources disease annotations
Evidence codes: IEA electronic annotation

Associated genes (3):
- igfbp7 (insulin like growth factor binding protein 7): implicated via orthology, IEA based on IGFBP7 (Hsa)
- sos1 (son of sevenless homolog 1 (Drosophila)): implicated via orthology, IEA based on SOS1 (Hsa)
- mgp (matrix Gla protein): implicated via orthology, IEA based on MGP (Hsa)

Further genes annotated to more specific terms (41):
- bmp10 (bone morphogenetic protein 10)
- braf (B-Raf proto-oncogene, serine/threonine kinase)
- cited2 (Cbp/p300 interacting transactivator with ED-rich tail 2)
- dnah5 (dynein, axonemal, heavy chain 5)
- dock1 (dedicator of cytokinesis 1)
- fgf8a (fibroblast growth factor 8a)
- fgf8b (fibroblast growth factor 8b)
- flt4 (fms related receptor tyrosine kinase 4)
- gata4 (GATA binding protein 4)
- gata5 (GATA binding protein 5)
- gata6 (GATA binding protein 6)
- gja1a (gap junction protein alpha 1a)
- gja1b (gap junction protein alpha 1b)
- gja5a (gap junction protein, alpha 5a)
- gja5b (gap junction protein, alpha 5b)
- hey2 (hes related family bHLH transcription factor with YRPW motif 2)
- hira (histone cell cycle regulator a)
- invs (inversin)
- jag1a (jagged canonical Notch ligand 1a)
- jag1b (jagged canonical Notch ligand 1b)
- kras (KRas proto-oncogene, GTPase)
- mks1 (MKS transition zone complex subunit 1)
- mthfd1a (methylenetetrahydrofolate dehydrogenase (NADP+ dependent) 1a, methenyltetrahydrofolate cyclohydrolase, formyltetrahydrofolate synthetase)
- mthfd1b (methylenetetrahydrofolate dehydrogenase (NADP+ dependent) 1b)
- mthfr (methylenetetrahydrofolate reductase (NAD(P)H))
- nf1a (neurofibromin 1a)
- nf1b (neurofibromin 1b)
- nkx2-5 (NK2 homeobox 5)
- nrp1a (neuropilin 1a)
- nrp1b (neuropilin 1b)
- ntf3 (neurotrophin 3)
- phc1 (polyhomeotic homolog 1)
- popdc1 (popeye domain cAMP effector 1)
- ptpn11a (protein tyrosine phosphatase non-receptor type 11a)
- ptpn11b (protein tyrosine phosphatase non-receptor type 11b)
- raf1a (Raf-1 proto-oncogene, serine/threonine kinase a)
- raf1b (Raf-1 proto-oncogene, serine/threonine kinase b)
- tbx1 (T-box transcription factor 1)
- tbx20 (T-box transcription factor 20)
- zfpm2a (zinc finger protein, FOG family member 2a)
- zfpm2b (zinc finger protein, FOG family member 2b)

Disease: pulmonary valve stenosis
The pathologic narrowing of the orifice of the PULMONARY VALVE. This lesion restricts blood outflow from the RIGHT VENTRICLE to the PULMONARY ARTERY. When the trileaflet valve is fused into an imperforate membrane, the blockage is complete.
Identifier: DOID:6420
Synonyms: Pulmonary Stenose; pulmonary stenoses; Pulmonary Stenosis; Pulmonary Valve Stenoses; Pulmonic Stenoses; pulmonic stenosis
Parent terms: is a pulmonary valve disease; is a Ventricular Outflow Obstruction
Child terms with annotated genes: Watson syndrome (2); Noonan syndrome with multiple lentigines (6); tetralogy of Fallot (35)
